# decreased cellular sensitivity to hydrogen peroxide

Organism: Mus musculus
Source: Mouse Genome Informatics, Mammalian Phenotype annotations of single-gene genotypes

reduced incidence of cell death following exposure to hydrogen peroxide

Genes whose perturbation gives this phenotype (5):
- Shc1 (src homology 2 domain-containing transforming protein C1): Shc1<tm1Pgp>/Shc1<tm1Pgp> PMID:10580504
- Tmem175 (transmembrane protein 175): Tmem175<em2Dren>/Tmem175<em2Dren> PMID:33505021
- Alkbh7 (alkB homolog 7): Alkbh7<tm1.1Klng>/Alkbh7<tm1.1Klng> PMID:28726787
- Erp29 (endoplasmic reticulum protein 29): Erp29<tm1Dfer>/Erp29<tm1Dfer> PMID:24370996
- Ppif (peptidylprolyl isomerase F (cyclophilin F)): Ppif<tm1Tsu>/Ppif<tm1Tsu> PMID:15800626

Identifier: MP:0008407
Synonyms: decreased cellular sensitivity to H2O2; decreased cellular susceptibility to H2O2; increased cellular resistance to H2O2; reduced cellular sensitivity to H2O2; reduced cellular sensitivity to hydrogen peroxide
Parent terms: is a decreased cellular sensitivity to oxidative stress
